Organism: Homo sapiens
Source: ChEA3, ARCHS4 co-expression library
Content: the 300 genes whose expression follows the factor's most closely across public RNA-seq samples

Co-expressed genes (300):
KMT2C, SOX11, MARCHF6, TNRC6B, DPYSL2, TULP4, TIGD1, DCX, MAP1B, ETNK1, SOX4, INO80D, ARID2, CBX5, CXADR, KIDINS220, ADNP, SDF4, MLLT11, TP53BP1, SBNO1, ZNF451, ZBTB37, MBD5, AKAP9,
PDS5B, FUBP1, LIN7C, FNBP1L, ARID1B, BRWD1, CSNK1A1, TMEM33, MGA, DAAM1, RPAP2, TBL1XR1, SMG1, NUCB1, SRSF6, TOR1AIP2, RO60, PTBP2, GNB2, PAFAH1B2, NREP, TTC3, TMED9, PPP6R3, FAM117B,
ZFX, LCLAT1, CASP2, NFIA, BPTF, PPIP5K2, RAB1B, MDM4, ZNF562, PHIP, ZNF292, BCL11A, DICER1, INTU, CD81, TUBA1A, NELFB, CACUL1, KANSL1, ZNF587, DCLRE1C, FNIP1, PTPA, PRKCSH, ACVR2A,
RAB5C, FGF13, PPP1CB, ZNF37A, PFN1, FRK, PGAP1, EAF1, FRYL, CFL1, KANSL1L, EIF5A, AKR1B15, PTEN, CREB1, APH1A, AEBP2, MAPK1IP1L, FSIP2, BIRC6, ALG10B, SZRD1, NFIB, UBA6, NUDT3,
CLPTM1, WNK3, TLK1, STMN1, NHSL1, STUB1, BSG, ZNF286A, CAPZB, NAPG, MAP2, U2AF2, ZNF264, ZNF124, KMT2A, BAZ2B, ELOVL6, USF3, SFT2D2, MMS22L, USP34, ADD2, CFAP69, RUNX1T1, POGZ,
ZNF286B, TRAPPC2, GRINA, BMS1P1, TLE5, PPP1R14B, ATRX, ZNF91, EYA3, LMF2, ARHGDIA, ANKRD36, DDHD1, YKT6, TEX9, NXNL2, TMEM259, TRA2A, EIF4H, GPR137C, N4BP2, TRAF7, CRTAP, SHPRH, RC3H1,
TCF4, ZNF518B, RER1, ATP5PBP1, SYNE2, SORBS3, SNX27, SANBR, PDK1, REV3L, NACC1, GPATCH2L, RPL8, MIER1, UBN2, NHLRC2, CENPB, MIPOL1, RBM42, NF1, MRPL42, ANXA6, PHC3, GANAB, RAB21,
ARRDC3, RGPD5, TUT4, SLCO5A1, MARCKS, RALY, CHD9, P4HB, ENAH, MORF4L1, ANKRD10, ZNF891, KIAA1328, ARL6IP4, N4BP2L2, CEP170, RPL29, NKTR, CLASP1, SMG1P1, CTDNEP1, BAG4, B4GALNT2, RPS9, SUGT1,
DPP7, CDC42BPA, EIF3G, CYC1, BCLAF1, EEF1D, MOGS, APC, PKN1, RAB35, VEZT, PRPF19, POU5F2, USP22, XPR1, FBXL20, SPATA6L, RUFY3, FAM234B, TAOK1, ZNF37BP, MRPL12, UBE4A, RPL18, TSPYL1,
MAP2K2, CHP1, CNOT9, LMAN2, SLX4IP, CAPNS1, TKT, AGO3, SETD2, HERC1, WSB1, ODF2L, RUFY2, VPS13B, TIA1, ZDHHC15, BCL10, ZNF570, RBM5, HNRNPH1, PCM1, DRAP1, RPS2P5, ZEB2, TSPAN4,
ZSCAN30, ZNF518A, MYT1L, SH3GL1, EDF1, GNAI2, ASXL3, KLHL28, ASH1L, KCNV1, USP33, CORO1B, DELEC1, DYNAP, ZC2HC1A, TRIP6, EMD, CEP95, FAM228B, ATP6V0C, NBEA, CNTNAP2, TPD52L2, BTBD2, CD151,
ERF, CHD7, PDAP1, BCL11B, GATAD2B, IRGQ, THAP5, TET2, GIPC1, TRIM13, CCDC169, SSU72, SAR1A, TRAPPC3L, ACADVL, UBE2M, UBE2W, PSMD3, THUMPD1, HELZ, SART1, ZNF621, DCUN1D1, SLC25A6, DCUN1D4

Transcription factor: LCOR (ligand dependent nuclear receptor corepressor)
